Gene list: RNA polymerase II transcription corepressor activity (GO:0001106)
Species: Danio rerio
Database: FishEnrichr library GO Molecular Function 2018
Set type: genes annotated to a Gene Ontology molecular function

Genes (20):
- atn1 (atrophin 1)
- chico (chico)
- dnajb1a (DnaJ heat shock protein family (Hsp40) member B1a)
- dnajb1b (DnaJ heat shock protein family (Hsp40) member B1b)
- rerea (arginine-glutamic acid dipeptide (RE) repeats a)
- rereb (arginine-glutamic acid dipeptide (RE) repeats b)
- si:ch211-177d9
- sin3aa (SIN3 transcription regulator family member Aa)
- sin3ab (SIN3 transcription regulator family member Ab)
- sin3b (SIN3 transcription regulator family member B)
- tcerg1a (transcription elongation regulator 1a (CA150))
- tcerg1b (transcription elongation regulator 1b (CA150))
- tfap2b (transcription factor AP-2 beta)
- tle2b (TLE family member 2, transcriptional corepressor b)
- tle2c (TLE family member 2, transcriptional corepressor c)
- tle3a (TLE family member 3, transcriptional corepressor a)
- tle3b (TLE family member 3, transcriptional corepressor b)
- tle5 (TLE family member 5, transcriptional modulator)
- uri1 (URI1 prefoldin like chaperone)
- uxt (ubiquitously-expressed, prefoldin-like chaperone)
